TG(24:1(15Z)/20:2n6/20:5(5Z,8Z,11Z,14Z,17Z))
Homo sapiens, Harmonizome dataset HMDB Metabolites of Enzymes

Link: http://www.hmdb.ca/metabolites/HMDB52201
Set type: metabolite
Association: protein-metabolite associations by manual literature curation
Measurement: association by literature curation

Genes (34):
CPT2, PNLIPRP2, MTTP, DGAT1, APOA5, LIPC, PNPLA4, APOE, MOGAT2, CPT1A, P4HB, APOC3, APOA1, LIPE, PNLIPRP1, LPL, APOB, PNLIP, CETP, CES1, CD36, CEL, MGLL, MOGAT1, LIPA,
SLC27A1, CPT1B, APOA4, LIPG, PNPLA3, DGAT2, LIPF, PLB1, MOGAT3
